ARHGAP35 (Rho GTPase activating protein 35)
Homo sapiens, ChEA3 tissue library, endocrine glands

Content: genes co-expressed with the factor in samples of this tissue

Co-expressed genes (300):
PRRC2B, NCKAP1, ATP9A, PI4KA, ITGAV, RAB11FIP5, CLIP1, TRAF3, MYO5A, FLNB, YPEL2, LRP6, CDC42BPB, KTN1, TRAPPC9, BTBD7, ZNF664, LMTK2, PYGO1, TRAPPC10, STAU1, PAFAH1B1, ZDHHC23, PARD3B, SYK,
ARHGEF12, LRP10, SOS1, DSG2, RCBTB1, FAM199X, EFCAB14, BCL2L2, TOM1L1, ZC3H7B, ANO6, SLC49A4, JADE2, MYO1D, DNAH11, TRIP12, KAT2B, IPMK, AFG3L2, KIF13B, STAT3, TMEM131, MICALL1, RAB19, NDRG1,
JAK1, SCAF11, PEX5, RHOQ, PCDHA13, ZNF142, RNF217, ABCA3, TJP2, DMRT3, HMGXB3, PTPN11, MEGF8, SIX1, AFAP1, WWC2, CMTM4, ATP2A2, GCNT1, MAP3K2, SLC4A2, CCDC6, MECP2, AP2B1, FBLN1,
ETS2, NCKIPSD, SH3D19, SIK2, PAWR, MEIS3P1, APPL1, CRIM1, RAI1, COG5, RGP1, KIF1C, PKD1P1, GPR75, TNRC18, SNRNP200, MBP, RXRA, LARP1, PCDHGB2, GMIP, PALLD, SLC39A6, N4BP3, HABP4,
SPTBN1, GREM2, ARHGEF37, RNF213, ESRRG, ABLIM3, PVALB, TCF20, INTS1, MAP7, CTNNA1, HERC3, PCDHAC2, TEP1, PTN, MYOF, KIAA0232, MYO6, UPF1, RIPK1, GLTPD2, PCDHAC1, SHTN1, PRRC2A, FOXL2,
SELENOI, MGAT4A, PPM1L, SLAIN2, KCNJ16, CADM4, FOXJ2, PPM1H, KANSL1L, CUX1, SGPP2, RSPH3, HDLBP, KIF5B, C6orf89, VMO1, CDC50A, MSX2, NF2, CHRNA4, HOOK1, SEL1L, PIEZO1, RAB3GAP1, DNAJC5,
ACVR1B, LRRC61, RNF180, PAX1, TBX1, MAGEE1, HK1, RAPGEF5, DIRAS1, PDXK, LAMB2, GATA3, NOMO3, PALS1, IPO8, RAB17, DCTN1, PTPN23, SLAIN1, DNAH10, SLC12A4, ATP1A1, BSPRY, MCC, MGAT5,
ARF3, PLXNA1, TNFSF10, ATP8B1, RAB10, NNT, PRLR, TBC1D5, ERMP1, LUZP1, TSPYL1, MICOS10-NBL1, GPR107, SGK1, ATXN1L, PACS1, PDGFC, PHKA1, SOD2, HSFX1, ACTN4, EIF4G2, GLS, TBC1D1, SMKR1,
LANCL1, SAP30L, RTN1, NUCB1, ZFYVE9, CASR, TANC2, GPD2, ADAM23, SPEN, FAM107B, SLC12A7, ITGA2, PRPF8, SYCP2L, PJA1, SIPA1L1, DCAF1, CITED2, CHD3, RNF38, ADAM9, PLA2G3, PLCL1, ANKRD34B,
FAM168A, SNX19, ACTR8, IQSEC2, SPIN1, RALGAPB, SNX29, OSGIN2, HTT, SUN1, SV2A, ATP7B, SETD7, OTUD1, ZBED10P, EPN3, LYNX1, ZNF41, IL6ST, USP9X, EPOP, CDKL2, PDCD6IP, SREBF2, CYB561,
ANKRD27, AC011330.5, FBXO3, EZR, FBXW11, SYNGR3, TMEM185B, ENTREP2, ZBTB4, ARFGEF2, PSD4, COBL, MYH9, DIAPH1, FAM168B, LYSMD3, SNPH, GCN1, SCRN1, SLC38A1, CLIC6, CRACD, PIK3C2A, IL4R, CISD1,
VAPB, MYO5B, DDX3X, CNNM3, EEIG1, SLC71A2, WDR35, SPTAN1, RP5-1187M17.10, DHX40, STT3B, PPM1A, ZCCHC14, RFC1, PDE4A, ARL6, CNOT1, NEXMIF, AHCYL1, ATP10D, GPR162, CYP39A1, RCAN1, KIF3B, PPP1R26
